Organism: Homo sapiens
Source: Alliance of Genome Resources disease annotations
Evidence codes: IAGP association of genotype and phenotype

Associated genes (1):
- SLC46A1 (solute carrier family 46 member 1): implicated, IAGP

Disease: hereditary folate malabsorption
A vitamin metabolic disorder characterized by impaired intestinal folate absorption and impaired transport of folate into the central nervous system resulting in megaloblastic anemia, diarrhea, immune deficiency, infections, and neurologic deficits that has material basis in homozygous or compound heterozygous mutation in the SLC46A1 gene on chromosome 17q11.2.
Identifier: DOID:0111678
Synonyms: congenital defect of folate absorption; congenital folate malabsorption; folic acid transport defect; SLC46A1-RELATED CONDITION
Parent terms: is a vitamin metabolic disorder; is a autosomal recessive disease; is a folic acid deficiency anemia; is a Malabsorption Syndromes
